lipid modification
Homo sapiens, Harmonizome dataset GO Biological Process Annotations 2025

The covalent alteration of one or more fatty acids in a lipid, resulting in a change in the properties of the lipid. (Gene Ontology, GO_0030258)

Link: http://amigo.geneontology.org/amigo/term/GO:0030258
Set type: biological process
Association: gene-biological process associations from curated gene annotations
Measurement: association by literature curation

Genes (51):
ALOX15B, GBGT1, PLPP4, EPHX2, DGKE, GLT6D1, ABO, SGPP2, ALOX12B, DGKD, ALOX12, LPCAT3, MBOAT7, PLPPR5, PLPP3, GBA2, CYP4A22, DGKG, GBA1, PLA2G7, PORCN, ST3GAL2, DGKZ, PLPP6, DGKH,
PLPP1, SGPP1, DGKI, PLPP5, CYP3A4, CYP3A5, MBOAT2, PLPPR2, CYP2C8, MBOAT4, DGKB, ST3GAL4, PLPPR3, DGKA, CYP1A1, ALOX15, ALOX5, CYP3A7-CYP3A51P, CYP2E1, MBOAT1, PLPPR4, B3GALT1, A3GALT2, PLPP2, PLPPR1,
DGKQ
